ITPR2
Homo sapiens, miEAA, miRTarBase mature

microRNAs (14):
- hsa-miR-6727-3p
- hsa-miR-6752-3p
- hsa-miR-935
- hsa-miR-877-3p
- hsa-miR-6747-3p
- hsa-miR-1913
- hsa-miR-335-5p
- hsa-miR-6734-3p
- hsa-miR-4722-3p
- hsa-miR-4793-5p
- hsa-miR-324-5p
- hsa-miR-3667-3p
- hsa-miR-324-3p
- hsa-miR-187-3p
